Organism: Homo sapiens
Source: ChEA3, GTEx co-expression library
Content: the 300 genes whose expression follows the factor's most closely across GTEx samples

Co-expressed genes (300):
SMPD2 CSNK1G1 UBN1 CNOT1 RNF19B STK35 MED26 EZH2 FBRS DOT1L JPT1 ZNF646 HOMEZ UBE2J2 CENPU MAP3K14-AS1 ISG20L2 DUS2 NUP214 CFAP20DC RAE1 INO80C RALGPS2 DBF4 TROAP
PKMYT1 CNOT10 DDX39A NR6A1 NUP98 KDM2A FANCA PABPC1 VCF1 SMG7 CBX2 PPP6R1 NUP188 TRIM13 TDP1 KDM5B EDC3 MEI1 RFWD3 TMPO-AS1 CNTD1 GEMIN4 RNF138 PRR22 PRMT2IP
KIF2C TESMIN ASF1B ZDHHC3 EYA3 TUBB4B TTC39A FANCD2 VRK3 USP42 SENP1 CSNK1G2 CCNK PHKG2 CDC25A MRGBP PTTG1 RMND5B ANKMY1 ANKLE2 WDR53 ITPRIPL1 SRRM2-AS1 SAP130 PPM1G
ZNF574 PAOX AUNIP CCNB2 BAG6 ZNF212 NEK2 KIF24 TYSND1 DTX2 CDC45 ARRDC5 HOOK1 EHD1 ETV2 LRR1 GLE1 ARID3B NUP155 ATG4D TSSK4 SUV39H2 FAM209A STRN4 SPAG5
SIRPD MFSD6L ATRIP LYAR FAM209B ZNF165 POC1A ZMYND19 MBD1 BCL2L14 SFMBT1 CPSF3 SRRT IPO4 KDM1A PCAT6 LRCH4 CDCA5 CUL3 SPATA3-AS1 TTC7A CEP76 CDC25C TUBG1 NLRP2
BRPF1 ZNF200 SPDYE1 DUS3L GGA1 C12orf42 SPATC1 ARFGEF1 FANCI DCAF15 CCDC150 TRIM28 COIL ARID2 KNL1 RNF32 PMFBP1 UTP18 SPACA4 TEX264 DDX20 KPNA2 TBL2 MEX3C DNAH8
CMTM1 DAZAP1 GTSF1 ZNF473 PCNX3 VARS1 ANKEF1 RNF40 PRMT5-AS1 STRBP C5orf58 GCC1 BRAP C22orf23 DRICH1 DNAJC4 CMTM2 DCAF1 LEF1-AS1 TTK BAZ1A BAG5 RCC1 CATSPER1 GINS1
PABPC3 FBXO46 CDKN3 FAM238A MMEL1 RUVBL2 HORMAD1 CCDC157 XRCC6 CTDP1 DUSP18 ZBTB39 FBXO24 PHF7 AXDND1 FNDC11 TLE4 ROPN1L USP7 TBP ACRBP TRIP12 LRRC36 R3HCC1L H3-5
SOFU1 SPATA32 LINC02901 KIF15 XPO5 YBX2 ACTL10 WDR62 ARL4A CSNK1G2-AS1 ZNF707 C11orf65 CFAP92 OTUB2 ODF2 C9orf43 PROSER3 FAM186B PIGV DNAJC5B TSPAN16 SPATA33 RPGRIP1 TULP2 DLG1-AS1
GATAD2A NUTM1 NSUN4 ZFAND4 RIBC2 FAM229A PROCA1 PBK TIMD4 DCST1 RBMXL2 SAYSD1 TCF20 RPL10L IRAG1-AS1 DPEP3 LINC01191 LEMD1 ZNF683 GK3 TACC3 HSPA1L CHCT1 IQCN HROB
SPMAP2 DSN1 TMEM239 LINC01206 FAM217A NT5C1B NRAV MEPCE GAPDHS SPACA1 HSF5 MSL3B DDI1 SPATA19 DDX4 UVRAG-DT LINC01820 COX6B2 C20orf141 CALR3 CCER1 ADAD2 ZSCAN5A DMRTC2 SOX30
CCDC87 CPA5 BPIFA3 TBATA LRRC18 ZPBP2 BOD1L2 C1orf56 DSCR8 SMG7-AS1 C16orf90 ZNF628 LRWD1 JARID2-AS1 ZNF20 PIAS4 FAM221B SPDYA KDM4D SPATA31D1 RNF17 SPACA3 KLHL10 MAEL CSMD2-AS1

Transcription factor: PLAGL2 (PLAG1 like zinc finger 2)
